Organism: Homo sapiens
Source: miEAA, NPInter mature

microRNAs (18):
- hsa-miR-92a-1-5p
- hsa-miR-339-3p
- hsa-miR-92b-3p
- hsa-miR-1224-3p
- hsa-miR-1304-5p
- hsa-miR-367-3p
- hsa-miR-363-3p
- hsa-miR-25-3p
- hsa-miR-93-3p
- hsa-miR-466
- hsa-miR-29a-3p
- hsa-miR-495-3p
- hsa-miR-603
- hsa-miR-3122
- hsa-miR-501-3p
- hsa-miR-4325
- hsa-miR-219a-1-3p
- hsa-miR-32-3p

microRNA set: ANTXR1
